Organism: Homo sapiens
Source: Human Phenotype Ontology gene annotations

Genes with this phenotype in their diseases (12):
- ATN1 (atrophin 1): congenital hypotonia, epilepsy, developmental delay, and digital anomalies (OMIM:618494)
- ATP11A (ATPase phospholipid transporting 11A): leukodystrophy, hypomyelinating, 24 (OMIM:619851)
- CHD8 (chromodomain helicase DNA binding protein 8): intellectual developmental disorder with autism and macrocephaly (OMIM:615032)
- EIF2AK1 (eukaryotic translation initiation factor 2 alpha kinase 1): leukoencephalopathy, motor delay, spasticity, and dysarthria syndrome (OMIM:618878)
- GNB2 (G protein subunit beta 2): neurodevelopmental disorder with hypotonia and dysmorphic facies (OMIM:619503)
- KMT2C (lysine methyltransferase 2C): Kleefstra syndrome 2 (OMIM:617768)
- MAPK1 (mitogen-activated protein kinase 1): Noonan syndrome 13 (OMIM:619087)
- PIK3CA (phosphatidylinositol-4,5-bisphosphate 3-kinase catalytic subunit alpha): cerebral cavernous malformation 4 (OMIM:619538)
- PIK3R2 (phosphoinositide-3-kinase regulatory subunit 2): megalencephaly-polymicrogyria-polydactyly-hydrocephalus syndrome 1 (OMIM:603387)
- POLR2A (RNA polymerase II subunit A): neurodevelopmental disorder with hypotonia and variable intellectual and behavioral abnormalities (OMIM:618603)
- SEMA6B (semaphorin 6B): epilepsy, progressive myoclonic, 11 (OMIM:618876)
- ZBTB7A (zinc finger and BTB domain containing 7A): macrocephaly, neurodevelopmental delay, lymphoid hyperplasia, and persistent fetal hemoglobin (OMIM:619769)

Phenotype: Typically de novo
Description of conditions that are exclusively or predominantly observed to display de novo variants. In some cases, this may be due to the limited reproductive fitness of affected individuals.
Identifier: HP:0025352
Synonyms: Autosomal dominant germline de novo mutation
Parent terms: is a Inheritance qualifier
